Organism: Homo sapiens
Source: DSigDB
Evidence: kinase inhibitor profiling, Roche panel

Targets (1):
- ROCK2 (Rho associated coiled-coil containing protein kinase 2): Ki 7.94328 nM

Compound: Kinome_3845
